Organism: Mus musculus
Source: TFLink, small- and large-scale evidence (part 5 of 5)

Targets, continued:
Snrpd3, Snrpe, Snrpf, Snrpg, Snrpn, Snta1, Sntb1, Sntb2, Sntg1, Sntg2, Sntn, Snu13, Snupn, Snurf, Snw1, Snx1, Snx10, Snx11, Snx12, Snx13, Snx14, Snx15, Snx16, Snx17, Snx18,
Snx19, Snx2, Snx20, Snx21, Snx22, Snx24, Snx25, Snx27, Snx29, Snx3, Snx30, Snx31, Snx32, Snx33, Snx4, Snx5, Snx6, Snx7, Snx8, Snx9, Soat1, Soat2, Sobp, Socs1, Socs2,
Socs3, Socs4, Socs5, Socs6, Socs7, Sod1, Sod2, Sohlh2, Son, Sorbs2, Sorbs3, Sorcs1, Sorcs2, Sorcs3, Sord, Sorl1, Sort1, Sos1, Sos2, Sostdc1, Sowaha, Sowahb, Sowahc, Sox1, Sox11,
Sox12, Sox13, Sox14, Sox15, Sox17, Sox21, Sox30, Sox4, Sox5, Sox6, Sox7, Sox8, Sox9, Sp1, Sp100, Sp110, Sp140l2, Sp2, Sp3, Sp4, Sp5, Sp6, Sp7, Sp8, Sp9,
Spa17, Spaca1, Spaca6, Spaca7b, Spaca9, Spag1, Spag16, Spag4, Spag5, Spag6, Spag7, Spag8, Spag9, Spam1, Sparc, Sparcl1, Spart, Spast, Spata1, Spata13, Spata17, Spata18, Spata2, Spata20, Spata22,
Spata25, Spata2l, Spata3, Spata31, Spata31d1e, Spata31e2, Spata31f3, Spata32, Spata33, Spata4, Spata45, Spata6, Spata6l, Spata7, Spatc1, Spats1, Spats2, Spats2l, Spc24, Spc25, Spcs1, Spcs2, Spcs3, Spdef, Spdl1,
Spdya, Spdye4b, Specc1, Specc1l, Spef1, Spef1l, Spef2, Speg, Spem1, Spesp1, Spg11, Spg21, Spg7, Sphk1, Sphk2, Sphkap, Spi1, Spic, Spice1, Spidr, Spin1, Spin2c, Spin4, Spindoc, Spink1,
Spink10, Spink2, Spink5, Spink8, Spint1, Spint2, Spint4, Spire2, Spmap2, Spmap2l, Spmip1, Spmip11, Spmip2, Spmip7, Spmip8, Spmip9, Spn, Spns1, Spns2, Spns3, Spo11, Spock1, Spock2, Spock3, Spon1,
Spon2, Spop, Spopl, Spout1, Spp1, Spp2, Sppl2a, Sppl2b, Sppl3, Spr, Spred1, Spred2, Spred3, Spring1, Sprn, Sprr4, Sprtn, Spry1, Spry2, Spry4, Spryd3, Spryd4, Spryd7, Spsb1, Spsb2,
Spsb3, Spsb4, Spta1, Sptan1, Sptb, Sptbn1, Sptbn4, Sptlc1, Sptlc2, Sptssa, Sptssb, Spty2d1, Sqle, Sqor, Sqstm1, Sra1, Srarp, Srbd1, Src, Srcap, Srcin1, Srd5a1, Srd5a2, Srd5a3, Srebf1,
Srebf2, Srek1ip1, Srf, Srfbp1, Srgap1, Srgap2, Srgap3, Srgn, Sri, Srl, Srm, Srms, Srp14, Srp19, Srp68, Srp72, Srp9, Srpk1, Srpk2, Srpra, Srprb, Srpx, Srr, Srrd, Srrm1,
Srrm2, Srrm3, Srrm4, Srrt, Srsf1, Srsf10, Srsf11, Srsf12, Srsf2, Srsf3, Srsf4, Srsf5, Srsf6, Srsf7, Srsf9, Srxn1, Ss18, Ss18l1, Ss18l2, Ssb, Ssbp1, Ssbp2, Ssbp3, Ssc4d, Ssc5d,
Ssh1, Ssh2, Ssh3, Ssmem1, Ssna1, Sspn, Sspo, Ssr1, Ssr2, Ssr3, Ssr4, Ssrp1, Sst, Sstr2, Sstr3, Sstr5, Ssu72, Ssx2ip, Ssxa1, Ssxb14, St13, St14, St18, St3gal1, St3gal2,
St3gal3, St3gal4, St3gal5, St3gal6, St6gal1, St6gal2, St6galnac2, St6galnac3, St6galnac4, St6galnac5, St6galnac6, St7, St7l, St8sia1, St8sia3, St8sia4, St8sia5, St8sia6, Stab1, Stab2, Stac2, Stac3, Stag1, Stag2, Stag3,
Stam, Stam2, Stambp, Stambpl1, Stap1, Stap2, Stard10, Stard13, Stard3, Stard3nl, Stard4, Stard5, Stard6, Stard7, Stard9, Stat3, Stat5a, Stat5b, Stat6, Stau1, Stau2, Stbd1, Stc1, Stc2, Steap1,
Steap2, Steap3, Steap4, Stil, Stim1, Stim2, Stimate, Sting1, Stip1, Stk10, Stk11, Stk11ip, Stk16, Stk17b, Stk24, Stk25, Stk26, Stk3, Stk31, Stk32a, Stk32b, Stk32c, Stk33, Stk35, Stk36,
Stk38, Stk38l, Stk39, Stk4, Stk40, Stkld1, Stmn1, Stmn2, Stmn4, Stmnd1, Stn1, Stom, Stoml1, Stoml2, Ston1, Ston2, Stox1, Stox2, Stpg1, Stpg2, Stpg4, Stra6, Stra6l, Stra8, Strada,
Stradb, Strbp, Strc, Strip1, Strip2, Strn, Strn3, Strn4, Stt3a, Stt3b, Stub1, Stum, Stx11, Stx12, Stx16, Stx17, Stx18, Stx1a, Stx1b, Stx2, Stx3, Stx4a, Stx5a, Stx6, Stx7,
Stx8, Stxbp1, Stxbp2, Stxbp3, Stxbp4, Stxbp5, Stxbp5l, Stxbp6, Styk1, Styx, Styxl1, Styxl2, Sub1, Sucla2, Suclg1, Suclg2, Sucnr1, Suco, Suds3, Sufu, Sugct, Sugp1, Sugp2, Sugt1, Sulf1,
Sulf2, Sult1d1, Sult2a5, Sult2a7, Sult2b1, Sult4a1, Sult5a1, Sult6b1, Sult6b2, Sumf1, Sumf2, Sumo1, Sumo2, Sumo3, Sun1, Sun2, Sun3, Suox, Supt16, Supt20, Supt3, Supt4a, Supt5, Supt6, Supt7l,
Supv3l1, Surf1, Surf2, Surf4, Surf6, Susd1, Susd2, Susd3, Susd4, Susd5, Susd6, Suv39h1, Suv39h2, Suz12, Sv2a, Sv2b, Sv2c, Sval2, Svbp, Svil, Svip, Svop, Svopl, Swap70, Swi5,
Swsap1, Swt1, Sybu, Syce1, Syce1l, Syce2, Sycn, Sycp2, Sycp2l, Sycp3, Syde1, Syde2, Syf2, Syk, Sympk, Syn1, Syn2, Syn3, Sync, Syncrip, Syndig1, Syndig1l, Syne1, Syne2, Syne3,
Syne4, Syngap1, Syngr1, Syngr2, Syngr3, Syngr4, Synj1, Synj2, Synj2bp, Synm, Synpo, Synpo2, Synrg, Syp, Sypl1, Sys1, Syt1, Syt10, Syt11, Syt12, Syt13, Syt14, Syt15, Syt17, Syt2,
Syt3, Syt5, Syt6, Syt7, Syt8, Syt9, Sytl1, Sytl3, Syvn1, Szrd1, Szt2, T, Taar7f, Taar8b, Tab1, Tab2, Tab3, Tac1, Tac2, Tac4, Tacc1, Tacc2, Tacc3, Taco1, Tacr1,
Tacr2, Tacstd2, Tada1, Tada2a, Tada2b, Tada3, Taf10, Taf11, Taf12, Taf13, Taf15, Taf1a, Taf1b, Taf1c, Taf1d, Taf3, Taf4, Taf4b, Taf5, Taf5l, Taf6, Taf6l, Taf7, Taf7l2, Taf8,
Taf9, Tafa1, Tafa2, Tafa3, Tafa4, Tagap, Tagln, Tagln2, Tagln3, Tal1, Tal2, Taldo1, Tamalin, Tamm41, Tanc1, Tanc2, Tango2, Tango6, Tank, Taok1, Taok2, Taok3, Tap1, Tap2, Tapbp,
Tapt1, Tarbp1, Tarbp2, Tardbp, Tarm1, Tars1, Tars2, Tars3, Tas1r1, Tas1r2, Tas2r102, Tas2r103, Tas2r105, Tas2r16, Tas2r41, Tasor, Tasor2, Tasp1, Tatdn1, Tatdn2, Tatdn3, Tax1bp1, Tax1bp3, Taz, Tbata,
Tbc1d1, Tbc1d10a, Tbc1d10b, Tbc1d10c, Tbc1d12, Tbc1d13, Tbc1d14, Tbc1d15, Tbc1d16, Tbc1d17, Tbc1d19, Tbc1d2, Tbc1d20, Tbc1d21, Tbc1d22a, Tbc1d22b, Tbc1d23, Tbc1d24, Tbc1d25, Tbc1d2b, Tbc1d30, Tbc1d31, Tbc1d32, Tbc1d4, Tbc1d5,
Tbc1d7, Tbc1d8, Tbc1d8b, Tbc1d9, Tbc1d9b, Tbca, Tbcb, Tbcc, Tbccd1, Tbcd, Tbce, Tbcel, Tbck, Tbk1, Tbkbp1, Tbl1x, Tbl1xr1, Tbl2, Tbl3, Tbp, Tbpl1, Tbr1, Tbrg1, Tbrg4, Tbx1,
Tbx15, Tbx18, Tbx19, Tbx2, Tbx20, Tbx3, Tbx4, Tbx5, Tbx6, Tbxa2r, Tbxas1, Tc2n, Tcaf1, Tcaf2, Tcaim, Tcam1, Tcea1, Tcea2, Tcea3, Tceal1, Tceal3, Tceal8, Tceal9, Tceanc, Tceanc2,
Tcerg1, Tcerg1l, Tcf12, Tcf15, Tcf19, Tcf21, Tcf23, Tcf24, Tcf25, Tcf3, Tcf4, Tcf7, Tcf7l2, Tcfl5, Tchh, Tchp, Tcim, Tcirg1, Tcl1, Tcl1b2, Tcn2, Tcof1, Tcp1, Tcp11, Tcp11l1,
Tcp11l2, Tcstv6a, Tcta, Tcte2, Tctn1, Tctn3, Tdg, Tdh, Tdo2, Tdp1, Tdp2, Tdpoz2, Tdrd1, Tdrd12, Tdrd3, Tdrd5, Tdrd7, Tdrd9, Tdrkh, Tdrp, Tead2, Tead3, Tec, Tecpr1, Tecpr2,
Tecr, Tectb, Tedc1, Tedc2, Teddm2, Tef, Tefm, Tek, Tekt1, Tekt3, Tekt5, Telo2, Ten1, Tenm1, Tenm2, Tenm3, Tenm4, Tent2, Tent4a, Tent4b, Tent5a, Tent5b, Tent5c, Tent5d, Tep1,
Tepsin, Terb1, Terf1, Terf2, Terf2ip, Tert, Tes, Tesc, Tesk1, Tesk2, Tesmin, Tespa1, Tet1, Tet2, Tet3, Tex10, Tex12, Tex13c2, Tex14, Tex15, Tex16, Tex19.1, Tex2, Tex21, Tex22,
Tex26, Tex261, Tex264, Tex30, Tex38, Tex48, Tex52, Tex54, Tex9, Tfam, Tfap2b, Tfap2c, Tfap2e, Tfap4, Tfb1m, Tfb2m, Tfcp2, Tfcp2l1, Tfdp1, Tfdp2, Tfe3, Tfeb, Tfec, Tff1, Tff2,
Tfg, Tfip11, Tfpi, Tfpi2, Tfpt, Tfr2, Tfrc, Tg, Tgds, Tgfa, Tgfb1, Tgfb1i1, Tgfb2, Tgfb3, Tgfbi, Tgfbr1, Tgfbr2, Tgfbr3, Tgfbr3l, Tgfbrap1, Tgif1, Tgif2, Tgm1, Tgm2, Tgm3,
Tgoln1, Tgs1, Tgtp1, Tgtp2, Th, Tha1, Thada, Thap1, Thap11, Thap12, Thap2, Thap3, Thap4, Thap7, Thbd, Thbs1, Thbs2, Thbs3, Thbs4, Them4, Them6, Them7, Themis, Themis2, Thg1l,
Thnsl1, Thnsl2, Thoc1, Thoc2, Thoc2l, Thoc3, Thoc6, Thoc7, Thop1, Thpo, Thra, Thrap3, Thrb, Thsd1, Thsd4, Thsd7a, Thsd7b, Thtpa, Thumpd1, Thumpd2, Thumpd3, Thy1, Thyn1, Tia1, Tial1,
Tiam1, Tiam2, Ticam1, Ticam2, Ticrr, Tie1, Tifa, Tigar, Tigd2, Tigd3, Tigd5, Timcc, Timeless, Timm10, Timm10b, Timm13, Timm17a, Timm17b, Timm21, Timm22, Timm23, Timm29, Timm44, Timm50, Timm8a1,
Timm8b, Timm9, Timmdc1, Timp1, Timp2, Timp3, Timp4, Tinagl1, Tinf2, Tiparp, Tipin, Tiprl, Tirap, Tjap1, Tjp1, Tjp2, Tjp3, Tk1, Tk2, Tkfc, Tkt, Tktl2, Tlcd1, Tlcd2, Tlcd3a,
Tlcd3b, Tlcd4, Tlcd5, Tle1, Tle2, Tle3, Tle4, Tle5, Tle6, Tle7, Tlk1, Tlk2, Tll1, Tll2, Tln1, Tln2, Tlnrd1, Tlr1, Tlr11, Tlr12, Tlr3, Tlr4, Tlr5, Tlr6, Tlr7,
Tlx2, Tlx3, Tm2d1, Tm2d2, Tm2d3, Tm4sf1, Tm4sf19, Tm4sf20, Tm4sf5, Tm6sf1, Tm6sf2, Tm7sf2, Tm7sf3, Tm9sf1, Tm9sf2, Tm9sf3, Tm9sf4, Tma16, Tma7, Tmbim1, Tmbim4, Tmbim6, Tmbim7, Tmc1, Tmc2,
Tmc3, Tmc4, Tmc5, Tmc6, Tmc7, Tmc8, Tmcc1, Tmcc2, Tmcc3, Tmco1, Tmco4, Tmco6, Tmed1, Tmed10, Tmed2, Tmed3, Tmed4, Tmed5, Tmed6, Tmed7, Tmed8, Tmed9, Tmeff1, Tmeff2, Tmem100,
Tmem101, Tmem102, Tmem106a, Tmem106b, Tmem106c, Tmem107, Tmem108, Tmem109, Tmem11, Tmem114, Tmem115, Tmem116, Tmem117, Tmem119, Tmem120a, Tmem120b, Tmem121, Tmem121b, Tmem123, Tmem125, Tmem126a, Tmem126b, Tmem127, Tmem128, Tmem129,
Tmem130, Tmem131, Tmem131l, Tmem132a, Tmem132b, Tmem132c, Tmem132d, Tmem132e, Tmem135, Tmem138, Tmem139, Tmem140, Tmem141, Tmem143, Tmem144, Tmem145, Tmem147, Tmem14a, Tmem14c, Tmem150a, Tmem150b, Tmem150c, Tmem151a, Tmem151b, Tmem154,
Tmem156, Tmem158, Tmem160, Tmem161a, Tmem161b, Tmem163, Tmem164, Tmem165, Tmem167, Tmem167b, Tmem168, Tmem169, Tmem170, Tmem170b, Tmem171, Tmem175, Tmem176a, Tmem176b, Tmem177, Tmem178, Tmem178b, Tmem179, Tmem179b, Tmem18, Tmem183a,
Tmem184a, Tmem184b, Tmem184c, Tmem185b, Tmem186, Tmem19, Tmem191, Tmem192, Tmem196, Tmem198, Tmem198b, Tmem200a, Tmem200b, Tmem200c, Tmem201, Tmem202, Tmem203, Tmem205, Tmem207, Tmem208, Tmem209, Tmem212, Tmem214, Tmem215, Tmem216,
Tmem217, Tmem217b, Tmem218, Tmem219, Tmem220, Tmem221, Tmem222, Tmem223, Tmem229a, Tmem229b, Tmem230, Tmem231, Tmem232, Tmem234, Tmem235, Tmem237, Tmem238l, Tmem240, Tmem242, Tmem243, Tmem245, Tmem247, Tmem248, Tmem25, Tmem253,
Tmem255a, Tmem256, Tmem258, Tmem259, Tmem26, Tmem260, Tmem263, Tmem266, Tmem267, Tmem268, Tmem269, Tmem270, Tmem271rt, Tmem273, Tmem274, Tmem275, Tmem278, Tmem33, Tmem35a, Tmem35b, Tmem37, Tmem38a, Tmem38b, Tmem39a, Tmem39b,
Tmem40, Tmem41a, Tmem41b, Tmem42, Tmem43, Tmem44, Tmem45a, Tmem45b, Tmem47, Tmem50a, Tmem50b, Tmem51, Tmem52, Tmem52b, Tmem53, Tmem54, Tmem59, Tmem59l, Tmem60, Tmem62, Tmem63a, Tmem63b, Tmem63c, Tmem64, Tmem65,
Tmem67, Tmem68, Tmem69, Tmem70, Tmem74, Tmem74b, Tmem79, Tmem80, Tmem81, Tmem82, Tmem86a, Tmem86b, Tmem87a, Tmem87b, Tmem88, Tmem8b, Tmem9, Tmem91, Tmem94, Tmem95, Tmem97, Tmem98, Tmem9b, Tmf1, Tmie,
Tmigd1, Tmod1, Tmod2, Tmod3, Tmod4, Tmpo, Tmppe, Tmprss11a, Tmprss11c, Tmprss11d, Tmprss12, Tmprss13, Tmprss2, Tmprss3, Tmprss4, Tmprss5, Tmprss7, Tmprss9, Tmsb10, Tmsb4x, Tmt1a, Tmtc1, Tmtc2, Tmtc3, Tmtc4,
Tmub1, Tmub2, Tmx1, Tmx2, Tmx3, Tmx4, Tnc, Tnf, Tnfaip1, Tnfaip2, Tnfaip3, Tnfaip6, Tnfaip8, Tnfaip8l1, Tnfaip8l2, Tnfaip8l3, Tnfrsf10b, Tnfrsf11a, Tnfrsf11b, Tnfrsf12a, Tnfrsf13b, Tnfrsf13c, Tnfrsf14, Tnfrsf17, Tnfrsf18,
Tnfrsf19, Tnfrsf1a, Tnfrsf1b, Tnfrsf21, Tnfrsf22, Tnfrsf23, Tnfrsf25, Tnfrsf8, Tnfrsf9, Tnfsf10, Tnfsf12, Tnfsf13, Tnfsf13b, Tnfsf14, Tnfsf18, Tnfsf4, Tnfsf9, Tnfsfm13, Tnik, Tnip1, Tnip2, Tnip3, Tnk1, Tnk2, Tnks,
Tnks2, Tnn, Tnni1, Tnni2, Tnni3, Tnnt1, Tnnt2, Tnnt3, Tnpo1, Tnpo2, Tnpo3, Tnr, Tnrc18, Tnrc6a, Tnrc6b, Tnrc6c, Tns1, Tns2, Tns3, Tns4, Tnxb, Tob1, Tob2, Toe1, Togaram1,
Togaram2, Tollip, Tom1, Tom1l1, Tom1l2, Tomm20, Tomm20l, Tomm22, Tomm34, Tomm40, Tomm40l, Tomm5, Tomm6, Tomm7, Tomm70a, Top1, Top1mt, Top2a, Top2b, Top3a, Top3b, Top6bl, Topaz1, Topbp1, Topors,
Tor1a, Tor1aip1, Tor1aip2, Tor1b, Tor2a, Tor3a, Tor4a, Tox, Tox2, Tox3, Tox4, Tpbg, Tpbgl, Tpbpb, Tpcn1, Tpcn2, Tpd52, Tpd52l1, Tpd52l2, Tpgs1, Tpgs2, Tph1, Tph2, Tpi1, Tpk1,
Tpm1, Tpm2, Tpm3, Tpm4, Tpmt, Tpp1, Tpp2, Tppp, Tppp3, Tpr, Tpra1, Tprg1l, Tprkb, Tprn, Tpst1, Tpst2, Tpt1, Tpx2, Tra2a, Tra2b, Trabd, Trabd2b, Tradd, Traf1, Traf2,
Traf3, Traf3ip2, Traf3ip3, Traf4, Traf5, Traf6, Traf7, Trafd1, Traip, Traj13, Traj15, Traj22, Traj27, Traj28, Traj3, Traj30, Traj33, Traj37, Traj41, Traj42, Traj43, Traj44, Traj45, Traj46, Traj47,
Traj49, Traj53, Traj59, Traj7, Trak1, Trak2, Tram1, Tram1l1, Tram2, Trank1, Trap1, Trappc1, Trappc10, Trappc11, Trappc12, Trappc13, Trappc14, Trappc2, Trappc2b, Trappc2l, Trappc3, Trappc3l, Trappc4, Trappc5, Trappc6a,
Trappc6b, Trappc8, Trappc9, Trav1, Trav10d, Trav10n, Trav12-1, Trav12-3, Trav13-5, Trav13n-4, Trav17, Trav18, Trav21-dv12, Trav23, Trav3-1, Trav3-3, Trav3-4, Trav5-1, Trav5-4, Trav6-1, Trav6-2, Trav6-3, Trav6-4, Trav6-7-dv9, Trav6d-3,
Trav6d-4, Trav6n-6, Trav7-1, Trav7-6, Trav7d-4, Trav8-1, Trav8d-1, Trav8d-2, Trav8n-2, Trav9-2, Trav9d-1, Trbc1, Trbj1-1, Trbj1-2, Trbj2-1, Trbj2-2, Trbj2-3, Trbj2-4, Trbj2-5, Trbj2-7, Trbv12-1, Trbv12-2, Trbv13-1, Trbv13-2, Trbv13-3,
Trbv16, Trbv2, Trbv23, Trbv3, Trbv31, Trdj2, Trdmt1, Trdv1, Treh, Trem2, Treml2, Treml4, Treml6, Trex1, Trf, Trgc4, Trgj4, Trgv3, Trgv5, Trgv7, Trh, Trhde, Triap1, Trib1, Trib2,
Trib3, Tril, Trim11, Trim12c, Trim13, Trim14, Trim15, Trim16, Trim17, Trim2, Trim21, Trim23, Trim24, Trim25, Trim26, Trim27, Trim28, Trim29, Trim3, Trim30a, Trim30b, Trim30d, Trim31, Trim32, Trim34a,
Trim34b, Trim35, Trim36, Trim37, Trim39, Trim41, Trim44, Trim45, Trim46, Trim47, Trim52, Trim56, Trim59, Trim6, Trim62, Trim65, Trim66, Trim67, Trim68, Trim69, Trim7, Trim71, Trim72, Trim75, Trim8,
Trim80, Trim9, Trio, Triobp, Trip10, Trip11, Trip12, Trip13, Trip4, Trip6, Triqk, Trir, Trit1, Trmo, Trmt1, Trmt10a, Trmt10b, Trmt10c, Trmt11, Trmt112, Trmt13, Trmt1l, Trmt2a, Trmt2b, Trmt44,
Trmt5, Trmt6, Trmt61a, Trmt9b, Trmu, Trnau1ap, Trnp1, Trnt1, Troap, Trp53, Trp53bp1, Trp53bp2, Trp53i11, Trp53i13, Trp53inp1, Trp53inp2, Trp53rka, Trp53rkb, Trp53tg5, Trp73, Trpa1, Trpc1, Trpc3, Trpc4, Trpc4ap,
Trpc6, Trpc7, Trpm1, Trpm2, Trpm3, Trpm4, Trpm5, Trpm6, Trpm7, Trpm8, Trps1, Trpt1, Trpv2, Trpv4, Trpv6, Trrap, Trub1, Trub2, Try10, Try4, Try5, Tsacc, Tsc1, Tsc2, Tsc22d1,
Tsc22d2, Tsc22d3, Tsc22d4, Tsen15, Tsen2, Tsen34, Tsen54, Tsfm, Tsg101, Tsga10, Tsga13, Tshb, Tshr, Tshz1, Tshz2, Tshz3, Tsku, Tsn, Tsnax, Tsnaxip1, Tspan1, Tspan11, Tspan12, Tspan13, Tspan14,
Tspan15, Tspan17, Tspan18, Tspan2, Tspan3, Tspan31, Tspan32, Tspan33, Tspan4, Tspan5, Tspan6, Tspan7, Tspan8, Tspan9, Tspear, Tspo, Tspo2, Tspoap1, Tspyl1, Tspyl2, Tspyl3, Tspyl4, Tspyl5, Tsr1, Tsr2,
Tsr3, Tssc4, Tssk3, Tssk6, Tst, Tstd1, Tstd2, Tstd3, Ttbk1, Ttbk2, Ttc1, Ttc12, Ttc13, Ttc14, Ttc16, Ttc17, Ttc19, Ttc21a, Ttc21b, Ttc22, Ttc23, Ttc23l, Ttc24, Ttc27, Ttc28,
Ttc29, Ttc3, Ttc32, Ttc33, Ttc38, Ttc39a, Ttc39b, Ttc39c, Ttc39d, Ttc4, Ttc41, Ttc5, Ttc6, Ttc7, Ttc7b, Ttc8, Ttc9, Ttc9b, Ttc9c, Ttf1, Ttf2, Tti1, Tti2, Ttk, Ttl,
Ttll1, Ttll10, Ttll11, Ttll12, Ttll13, Ttll3, Ttll4, Ttll5, Ttll6, Ttll7, Ttll8, Ttll9, Ttn, Ttpa, Ttpal, Ttyh1, Ttyh2, Ttyh3, Tub, Tuba1a, Tuba1b, Tuba1c, Tuba4a, Tuba8, Tubb1,
Tubb2a, Tubb2b, Tubb3, Tubb4a, Tubb4b, Tubb5, Tubb6, Tubd1, Tube1, Tubg1, Tubg2, Tubgcp2, Tubgcp3, Tubgcp4, Tubgcp5, Tubgcp6, Tufm, Tuft1, Tulp1, Tulp2, Tulp3, Tulp4, Tunar, Tusc1, Tusc2,
Tusc3, Tut1, Tut4, Tut7, Tvp23a, Tvp23b, Twf1, Twf2, Twist1, Twnk, Twsg1, Txk, Txlna, Txlnb, Txlng, Txn1, Txn2, Txndc11, Txndc12, Txndc15, Txndc16, Txndc17, Txndc2, Txndc5, Txndc9,
Txnip, Txnl1, Txnl4a, Txnl4b, Txnrd1, Txnrd2, Txnrd3, Tyms, Tyro3, Tyrobp, Tysnd1, Tyw1, Tyw2, Tyw3, Tyw5, Tzmp1, U2af1, U2af1l4, U2af2, U2surp, Uaca, Uap1, Uap1l1, Uba1, Uba2,
Uba3, Uba5, Uba52, Uba6, Uba7, Ubac1, Ubac2, Ubald1, Ubald2, Ubap1, Ubap1l, Ubap2, Ubap2l, Ubash3a, Ubash3b, Ubb, Ubc, Ube2a, Ube2b, Ube2c, Ube2d1, Ube2d2a, Ube2d2b, Ube2d3, Ube2e1,
Ube2e2, Ube2e3, Ube2f, Ube2g1, Ube2g2, Ube2h, Ube2i, Ube2j1, Ube2j2, Ube2k, Ube2l3, Ube2l6, Ube2m, Ube2n, Ube2o, Ube2q1, Ube2q2, Ube2ql1, Ube2r2, Ube2s, Ube2t, Ube2v1, Ube2v2, Ube2w, Ube2z,
Ube3a, Ube3b, Ube3c, Ube3d, Ube4a, Ube4b, Ubfd1, Ubiad1, Ubl3, Ubl4a, Ubl5, Ubl7, Ublcp1, Ubn1, Ubn2, Ubox5, Ubp1, Ubqln1, Ubqln2, Ubqln4, Ubr1, Ubr2, Ubr3, Ubr4, Ubr5,
Ubr7, Ubtd1, Ubtd2, Ubxn1, Ubxn10, Ubxn11, Ubxn2a, Ubxn2b, Ubxn4, Ubxn6, Ubxn7, Ubxn8, Uchl1, Uchl3, Uchl5, Uck1, Uck2, Uckl1, Ucn, Ucp1, Ucp2, Uevld, Ufc1, Ufd1, Ufl1,
Ufm1, Ufsp1, Ufsp2, Ugcg, Ugdh, Uggt1, Uggt2, Ugp2, Ugt1a1, Ugt1a10, Ugt1a2, Ugt1a5, Ugt1a6a, Ugt1a6b, Ugt1a8, Ugt1a9, Ugt2a2, Ugt2a3, Ugt2b34, Ugt8a, Uhmk1, Uhrf1, Uhrf2, Uimc1, Ulbp1,
Ulk1, Ulk2, Ulk3, Ulk4, Umad1, Umodl1, Umps, Unc119, Unc119b, Unc13a, Unc13b, Unc13c, Unc13d, Unc45a, Unc45b, Unc50, Unc5a, Unc5b, Unc5c, Unc5cl, Unc5d, Unc79, Unc80, Unc93b1, Ung,
Unk, Unkl, Upf1, Upf2, Upf3a, Upf3b, Upk1a, Upk2, Upk3a, Upk3bl, Upp1, Upp2, Uprt, Uqcc1, Uqcc2, Uqcc3, Uqcc4, Uqcc5, Uqcc6, Uqcr10, Uqcr11, Uqcrb, Uqcrc1, Uqcrc2, Uqcrfs1,
Uqcrh, Uqcrq, Urad, Urah, Urb1, Urb2, Urgcp, Uri1, Urm1, Uroc1, Urod, Uros, Usb1, Use1, Usf1, Usf2, Usf3, Ush1c, Ush1g, Ush2a, Ushbp1, Uso1, Usp1, Usp10, Usp11,
Usp12, Usp13, Usp14, Usp15, Usp16, Usp18, Usp19, Usp2, Usp20, Usp21, Usp22, Usp24, Usp25, Usp27x, Usp28, Usp29, Usp3, Usp30, Usp31, Usp32, Usp33, Usp34, Usp35, Usp36, Usp37,
Usp38, Usp39, Usp4, Usp40, Usp42, Usp43, Usp44, Usp45, Usp46, Usp47, Usp48, Usp49, Usp5, Usp53, Usp54, Usp6nl, Usp8, Usp9x, Uspl1, Ust, Utf1, Utp11, Utp14a, Utp14b, Utp15,
Utp18, Utp20, Utp23, Utp25, Utp3, Utp4, Utp6, Uts2b, Uvrag, Uvssa, Uxs1, Uxt, Vac14, Vamp1, Vamp2, Vamp3, Vamp4, Vamp5, Vamp8, Vangl1, Vangl2, Vapa, Vapb, Vars1, Vars2,
Vash1, Vash2, Vasp, Vat1l, Vav1, Vav2, Vav3, Vax1, Vax2, Vbp1, Vcam1, Vcan, Vcf1, Vcf2, Vcl, Vcp, Vcpip1, Vcpkmt, Vdac1, Vdac2, Vdac3, Vdr, Vegfa, Vegfb, Vegfc,
Vegfd, Vezf1, Vezt, Vgf, Vgll2, Vgll3, Vgll4, Vhl, Vil1, Vill, Vim, Vinac1, Vip, Vipas39, Vipr1, Vipr2, Virma, Vit, Vkorc1, Vkorc1l1, Vldlr, Vma12, Vma21, Vma22, Vmac,
Vmn1r18, Vmn1r180, Vmn1r197, Vmn1r199, Vmn1r206, Vmn1r210, Vmn1r232, Vmn1r234, Vmn1r236, Vmn1r237, Vmn1r26, Vmn1r27, Vmn1r29, Vmn1r31, Vmn1r33, Vmn1r39, Vmn1r4, Vmn1r40, Vmn1r42, Vmn1r5, Vmn1r56, Vmn1r69, Vmn1r70, Vmn1r78, Vmn1r8,
Vmn1r80, Vmn1r85, Vmn1r87, Vmn1r9, Vmn2r100, Vmn2r101, Vmn2r105, Vmn2r107, Vmn2r118, Vmn2r3, Vmn2r4, Vmn2r54, Vmn2r69, Vmn2r81, Vmn2r82, Vmn2r85, Vmn2r87, Vmn2r90, Vmn2r91, Vmn2r93, Vmn2r94, Vmp1, Vnn1, Vopp1, Vpreb1a,
Vpreb1b, Vps11, Vps13a, Vps13b, Vps13c, Vps13d, Vps16, Vps18, Vps25, Vps26a, Vps26b, Vps26c, Vps28, Vps29, Vps33a, Vps33b, Vps35, Vps35l, Vps36, Vps37a, Vps37b, Vps37c, Vps37d, Vps39, Vps41,
Vps45, Vps4a, Vps4b, Vps50, Vps51, Vps52, Vps53, Vps54, Vps72, Vps8, Vps9d1, Vrk1, Vrk2, Vrk3, Vrtn, Vsig10, Vsig8, Vsir, Vsnl1, Vstm2a, Vstm2b, Vstm2l, Vstm4, Vstm5, Vta1,
Vti1a, Vti1b, Vtn, Vwa1, Vwa2, Vwa3a, Vwa3b, Vwa5a, Vwa5b1, Vwa5b2, Vwa7, Vwa8, Vwc2, Vwc2l, Vwce, Vwf, Vxn, Wac, Wapl, Wars1, Wars2, Was, Wasf1, Wasf2, Washc1,
Washc2, Washc3, Washc4, Washc5, Wasl, Wbp1, Wbp11, Wbp1l, Wbp2, Wbp2nl, Wbp4, Wdcp, Wdfy1, Wdfy2, Wdfy3, Wdfy4, Wdhd1, Wdpcp, Wdr1, Wdr11, Wdr12, Wdr13, Wdr17, Wdr18, Wdr19,
Wdr24, Wdr25, Wdr26, Wdr3, Wdr31, Wdr33, Wdr35, Wdr36, Wdr37, Wdr38, Wdr4, Wdr41, Wdr43, Wdr44, Wdr45, Wdr45b, Wdr46, Wdr47, Wdr48, Wdr5, Wdr53, Wdr54, Wdr55, Wdr59, Wdr5b,
Wdr6, Wdr62, Wdr64, Wdr7, Wdr70, Wdr73, Wdr74, Wdr75, Wdr76, Wdr77, Wdr81, Wdr82, Wdr83, Wdr83os, Wdr86, Wdr89, Wdr90, Wdr91, Wdr93, Wdr95, Wdsub1, Wdtc1, Wee1, Wee2, Wfdc10,
Wfdc11, Wfdc15b, Wfdc17, Wfdc2, Wfdc3, Wfikkn1, Wfikkn2, Wfs1, Whamm, Whr1, Whrn, Wif1, Wipf1, Wipf2, Wipf3, Wipi1, Wipi2, Wiz, Wls, Wnk1, Wnk2, Wnk4, Wnt1, Wnt10a, Wnt11,
Wnt16, Wnt2, Wnt2b, Wnt3, Wnt3a, Wnt4, Wnt5a, Wnt5b, Wnt6, Wnt7a, Wnt7b, Wnt8a, Wnt9a, Wnt9b, Wrap53, Wrap73, Wrn, Wrnip1, Wsb1, Wsb2, Wscd1, Wscd2, Wtap, Wtip, Wwc1,
Wwc2, Wwox, Wwp1, Wwp2, Wwtr1, Xab2, Xaf1, Xbp1, Xdh, Xiap, Xk, Xkr4, Xkr5, Xkr6, Xkr7, Xkr8, Xndc1, Xntrpc, Xpa, Xpc, Xpnpep1, Xpnpep2, Xpnpep3, Xpo1, Xpo4,
Xpo5, Xpo6, Xpo7, Xpot, Xpr1, Xrcc1, Xrcc2, Xrcc3, Xrcc4, Xrcc5, Xrcc6, Xrn1, Xrn2, Xrra1, Xtbd1, Xxylt1, Xylb, Xylt1, Xylt2, Yae1d1, Yaf2, Yap1, Yars1, Yars2, Ybx1,
Ybx2, Ybx3, Ydjc, Yeats2, Yeats4, Yes1, Yif1a, Yif1b, Yipf1, Yipf2, Yipf3, Yipf4, Yipf5, Yipf6, Yjefn3, Yju2, Yju2b, Ykt6, Ylpm1, Yme1l1, Yod1, Ypel1, Ypel2, Ypel3, Ypel4,
Ypel5, Yrdc, Ythdc1, Ythdc2, Ythdf1, Ythdf2, Ythdf3, Ywhab, Ywhae, Ywhag, Ywhah, Ywhaq, Ywhaz, Yy1, Yy2, Zan, Zap70, Zbbx, Zbed3, Zbed4, Zbed6, Zbp1, Zbtb1, Zbtb10, Zbtb11,
Zbtb12, Zbtb14, Zbtb16, Zbtb17, Zbtb18, Zbtb2, Zbtb20, Zbtb21, Zbtb22, Zbtb24, Zbtb25, Zbtb26, Zbtb3, Zbtb32, Zbtb33, Zbtb34, Zbtb35, Zbtb37, Zbtb38, Zbtb39, Zbtb4, Zbtb40, Zbtb41, Zbtb42, Zbtb43,
Zbtb44, Zbtb45, Zbtb46, Zbtb47, Zbtb48, Zbtb49, Zbtb5, Zbtb6, Zbtb7a, Zbtb7b, Zbtb7c, Zbtb8a, Zbtb8b, Zbtb8os, Zbtb9, Zc2hc1a, Zc2hc1c, Zc3h10, Zc3h11a, Zc3h12a, Zc3h12b, Zc3h12c, Zc3h12d, Zc3h13, Zc3h14,
Zc3h15, Zc3h18, Zc3h3, Zc3h4, Zc3h6, Zc3h7a, Zc3h8, Zc3hav1, Zc3hav1l, Zc3hc1, Zc4h2, Zcchc10, Zcchc12, Zcchc13, Zcchc14, Zcchc17, Zcchc18, Zcchc2, Zcchc24, Zcchc3, Zcchc4, Zcchc7, Zcchc8, Zcchc9, Zcrb1,
Zcwpw1, Zdbf2, Zdhhc1, Zdhhc12, Zdhhc13, Zdhhc14, Zdhhc15, Zdhhc16, Zdhhc17, Zdhhc18, Zdhhc19, Zdhhc2, Zdhhc20, Zdhhc21, Zdhhc23, Zdhhc24, Zdhhc3, Zdhhc4, Zdhhc5, Zdhhc6, Zdhhc7, Zdhhc8, Zdhhc9, Zeb1, Zeb2,
Zer1, Zfand1, Zfand2a, Zfand2b, Zfand3, Zfand4, Zfand5, Zfas1, Zfat, Zfc3h1, Zfhx2, Zfhx3, Zfhx4, Zfp1, Zfp1001, Zfp1003, Zfp1004, Zfp1005, Zfp1006, Zfp1007, Zfp1008, Zfp101, Zfp105, Zfp106, Zfp109,
Zfp11, Zfp110, Zfp111, Zfp112, Zfp113, Zfp114, Zfp119a, Zfp119b, Zfp12, Zfp120, Zfp128, Zfp13, Zfp141, Zfp142, Zfp143, Zfp146, Zfp148, Zfp157, Zfp160, Zfp169, Zfp174, Zfp180, Zfp182, Zfp184, Zfp185,
Zfp189, Zfp2, Zfp202, Zfp207, Zfp212, Zfp213, Zfp217, Zfp219, Zfp229, Zfp235, Zfp236, Zfp239, Zfp24, Zfp248, Zfp251, Zfp26, Zfp260, Zfp263, Zfp266, Zfp267, Zfp268, Zfp27, Zfp273, Zfp275, Zfp276,
Zfp277, Zfp28, Zfp280b, Zfp280c, Zfp280d, Zfp281, Zfp282, Zfp286, Zfp287, Zfp292, Zfp296, Zfp3, Zfp30, Zfp316, Zfp318, Zfp319, Zfp322a, Zfp324, Zfp326, Zfp329, Zfp334, Zfp335, Zfp341, Zfp345, Zfp346,
Zfp35, Zfp354a, Zfp354b, Zfp354c, Zfp358, Zfp36, Zfp362, Zfp365, Zfp367, Zfp369, Zfp36l1, Zfp36l2, Zfp36l3, Zfp37, Zfp382, Zfp383, Zfp384, Zfp385a, Zfp385b, Zfp386, Zfp39, Zfp395, Zfp397, Zfp398, Zfp40,
Zfp407, Zfp408, Zfp41, Zfp410, Zfp414, Zfp418, Zfp420, Zfp422, Zfp423, Zfp426, Zfp428, Zfp429, Zfp438, Zfp442, Zfp444, Zfp446, Zfp449, Zfp451, Zfp454, Zfp455, Zfp456, Zfp457, Zfp458, Zfp459, Zfp46,
Zfp462, Zfp467, Zfp472, Zfp473, Zfp493, Zfp503, Zfp507, Zfp51, Zfp511, Zfp512, Zfp512b, Zfp513, Zfp516, Zfp518a, Zfp518b, Zfp521, Zfp523, Zfp524, Zfp526, Zfp532, Zfp536, Zfp54, Zfp541, Zfp551, Zfp553,
Zfp558, Zfp560, Zfp563, Zfp566, Zfp568, Zfp57, Zfp574, Zfp575, Zfp579, Zfp58, Zfp580, Zfp583, Zfp592, Zfp593, Zfp593os, Zfp595, Zfp597, Zfp598, Zfp599, Zfp60, Zfp605, Zfp606, Zfp607b, Zfp608, Zfp609,
Zfp61, Zfp612, Zfp616, Zfp617, Zfp618, Zfp619, Zfp62, Zfp622, Zfp623, Zfp628, Zfp629, Zfp637, Zfp638, Zfp639, Zfp64, Zfp641, Zfp644, Zfp646, Zfp647, Zfp65, Zfp652, Zfp653, Zfp655, Zfp658, Zfp661,
Zfp663, Zfp664, Zfp667, Zfp668, Zfp672, Zfp677, Zfp68, Zfp687, Zfp688, Zfp689, Zfp69, Zfp691, Zfp692, Zfp696, Zfp697, Zfp7, Zfp703, Zfp704, Zfp706, Zfp707, Zfp708, Zfp709, Zfp710, Zfp712, Zfp715,
Zfp719, Zfp72, Zfp729a, Zfp729b, Zfp738, Zfp74, Zfp740, Zfp746, Zfp747, Zfp747l1, Zfp748, Zfp750, Zfp758, Zfp759, Zfp760, Zfp763, Zfp764, Zfp764l1, Zfp768, Zfp770, Zfp771, Zfp773, Zfp775, Zfp777, Zfp781a,
Zfp784, Zfp786, Zfp787, Zfp788, Zfp790, Zfp791, Zfp799, Zfp800, Zfp804a, Zfp804b, Zfp808, Zfp809, Zfp81, Zfp810, Zfp811, Zfp819, Zfp82, Zfp820, Zfp821, Zfp825, Zfp827, Zfp830, Zfp839, Zfp84, Zfp846,
Zfp850, Zfp865, Zfp866, Zfp868, Zfp87, Zfp870, Zfp871, Zfp872, Zfp874a, Zfp874b, Zfp879, Zfp882, Zfp9, Zfp90, Zfp91, Zfp93, Zfp932, Zfp933, Zfp935, Zfp936, Zfp937, Zfp938, Zfp94, Zfp940, Zfp941,
Zfp942, Zfp943, Zfp945, Zfp946, Zfp947, Zfp948, Zfp949, Zfp950, Zfp952, Zfp953, Zfp954, Zfp956, Zfp958, Zfp959, Zfp960, Zfp961, Zfp963, Zfp971, Zfp974, Zfp975, Zfp976, Zfp977, Zfp981, Zfp982, Zfp983,
Zfp984, Zfp985, Zfp988, Zfp989, Zfp990, Zfp992, Zfp994, Zfp995, Zfp998, Zfpl1, Zfpm1, Zfpm2, Zfr, Zfr2, Zfx, Zfyve1, Zfyve16, Zfyve19, Zfyve21, Zfyve26, Zfyve27, Zfyve28, Zfyve9, Zglp1, Zgpat,
Zgrf1, Zhx1, Zhx2, Zhx3, Zic1, Zic3, Zic4, Zic5, Zik1, Zim1, Zkscan1, Zkscan14, Zkscan16, Zkscan17, Zkscan2, Zkscan3, Zkscan4, Zkscan5, Zkscan6, Zkscan8, Zmat1, Zmat2, Zmat3, Zmat4, Zmat5,
Zmiz1, Zmiz2, Zmpste24, Zmym1, Zmym2, Zmym3, Zmym4, Zmym5, Zmym6, Zmynd11, Zmynd12, Zmynd15, Zmynd19, Zmynd8, Znfx1, Zng1, Znhit1, Znhit2, Znhit3, Znhit6, Znrd2, Znrf1, Znrf2, Znrf3, Zp3,
Zpbp, Zpbp2, Zpr1, Zranb1, Zranb2, Zranb3, Zrsr2, Zrsr2-ps1, Zscan10, Zscan12, Zscan2, Zscan20, Zscan21, Zscan22, Zscan25, Zscan26, Zscan29, Zscan5b, Zswim1, Zswim2, Zswim3, Zswim4, Zswim5, Zswim6, Zswim7,
Zswim8, Zswim9, Zup1, Zw10, Zwilch, Zwint, Zxdc, Zyg11a, Zyg11b, Zyx, Zzef1, Zzz3

Transcription factor: Smc1a (structural maintenance of chromosomes 1A)
